Therapeutic Target Database, patented-recorded target

Drugs by highest clinical status
Patented: Tricyclic heterocycle derivative 3 (inhibitor); PMID26077642-Compound-Figure3H (inhibitor); PMID26077642-Compound-Figure3G (inhibitor); Azepan-4-one derivative 1 (inhibitor); Azepan-4-one derivative 2 (inhibitor)

Function: Shows only weak activity against 'Lys-11' and 'Lys-48'-linked chains. Plays an important role in genome stability pathways, functioning to prevent spontaneous DNA damage and also promote cellular survival in response to exogenous DNA damage. Modulates the ubiquitination status of replication protein A (RPA) complex proteins in response to replication stress. Deubiquitinase with endodeubiquitinase activity that specifically interacts with and cleaves 'Lys-63'-linked long polyubiquitin chains.
EC number: EC 3.4.19.12
Class: Peptidase
Synonyms: Zinc finger with UFM1-specific peptidase domain protein; ZUFSP; Lys-63-specific deubiquitinase ZUFSP; DUB; C6orf113
Gene: ZUP1
Target: Zinc finger-containing ubiquitin peptidase 1 (ZUP1)
